Organism: Homo sapiens
Source: Rat Genome Database disease ontology annotations
Evidence codes: EXP inferred from experiment; IAGP association of genotype and phenotype; ISS sequence or structural similarity

Genes annotated directly (2):
- ABCC9 (ATP binding cassette subfamily C member 9): EXP from CTD PMID:22610116; IAGP from ClinVar; IAGP from OMIM; 12 more
- KCNJ8 (potassium inwardly rectifying channel subfamily J member 8): EXP from CTD PMID:28842488; ISS from MouseDO

Disease: hypertrichotic osteochondrodysplasia Cantu type
An osteochondrodysplasia that is characterized by congenital hypertrichosis, neonatal macrosomia, and cardiomegaly.
Identifier: DOID:0060569
Synonyms: Cantu syndrome; hypertrichosis-osteochondrodysplasia-cardiomegaly syndrome; hypertrichotic osteochondrodysplasia
Parent terms: is a osteochondrodysplasia; is a hypertrichosis; is a Cardiomegaly
